deacetylase activity
Canis lupus familiaris, Gene Ontology annotations

Catalysis of the hydrolysis of an acetyl group from a substrate molecule.

Identifier: GO:0019213
Parent terms: is a deacylase activity
Child terms with annotated genes: N-acetylglucosaminylphosphatidylinositol deacetylase activity (1); N-acetylglucosamine-6-phosphate deacetylase activity (1); protein lysine deacetylase activity (18); N-acetylglucosamine deacetylase activity (2); O-acetyl-ADP-ribose deacetylase activity (1); heparan sulfate N-deacetylase activity (2)
Aspect: molecular function
Evidence codes: IBA biological aspect of ancestor; IEA electronic annotation

Genes annotated directly: enables, IEA (6):
HDAC2, HDAC1, NDST1, AADAC, MACROD2, HDAC6

Genes annotated directly: enables, IBA; IEA (5):
HDAC10, NDST2, NDST3, NDST4, YDJC

Further genes annotated to more specific terms (17):
- AMDHD2 (amidohydrolase domain containing 2)
- HDAC11 (histone deacetylase 11)
- HDAC3 (histone deacetylase 3)
- HDAC4 (histone deacetylase 4)
- HDAC5 (histone deacetylase 5)
- HDAC7 (histone deacetylase 7)
- HDAC8 (histone deacetylase 8)
- HDAC9 (histone deacetylase 9)
- MTA2 (metastasis associated 1 family member 2)
- OARD1 (O-acyl-ADP-ribose deacylase 1)
- PIGL (phosphatidylinositol glycan anchor biosynthesis class L)
- SIRT1 (sirtuin 1)
- SIRT2 (sirtuin 2)
- SIRT3 (sirtuin 3)
- SIRT4 (sirtuin 4)
- SIRT6 (sirtuin 6)
- SIRT7 (sirtuin 7)
